Term: external female genital organ
Species: Homo sapiens
Database: TISSUES (Jensen lab), knowledge channel; confidence from 1 to 5
Description: The external genitalia of the female, comprising the pudendum femininum, clitoris, and urethra.
Identifier: BTO:0003100
Parent terms: part of female reproductive system
Child terms with annotated genes: female pudendum (2)
Aspect: BrendaTissueOBO

Genes annotated directly (2):
- KRT18 (keratin 18): confidence 4, UniProtKB-RC
- SCARF2 (scavenger receptor class F member 2): confidence 4, UniProtKB-RC
